Transcription factor: ZNF628 (zinc finger protein 628)
Species: Homo sapiens
Database: ChEA3 tissue library, lung
Content: genes co-expressed with the factor in samples of this tissue

Co-expressed genes (300):
UBALD1, ZNF865, KLF16, ZNF324B, ZFPM1, ZNF787, PCSK4, PCNX3, TPRN, TMEM184B, PHB2, ARMC5, CHERP, RP11-540D14.8, RAVER1, SCAF1, TMEM52, TMEM278, USP5, TRMT61A, MBOAT7, PANX2, SF3A2, ZNF653, CTD-2554C21.1,
U2AF2, ZNF282, AKT1S1, FIZ1, HSF1, FBXL19, SIRT6, NAT2, HES1, BCL9L, EMD, FSCN1, IER5L, SLC25A10, CLUH, WRAP53, HES5, MYADML2, KREMEN2, NKX6-1, RPS21P8, DUSP29, PTBP1, ABTB2, CTXN1,
ALYREF, HNRNPAB, GIPC1, SOX12, TRAF7, CPTP, C1orf122, VARS1, MLST8, RANBP1, MICALL1, IRF2BPL, SF3B4, LNP1, FBRS, FBRSL1, SLC2A4RG, ZNF123P, TMEM238, AJM1, TBL3, EIF5A, TELO2, AMOTL2, WNT7B,
TMEM259, ZNF768, RPUSD1, PKMYT1, TMEM250, C8orf82, PIK3R2, MEX3D, NR2F6, HGS, CHPF, ECI1, TAF6L, PABPC4, RNF31, QSOX2, OSR2, CAPN15, RNF224, FOXO6, PPP6R1, VGLL1, GPC1, KMT5C, MARK2,
VASN, KLK5, SACK1H, ZNF205, REPIN1, CCDC71, DVL2, ENDOG, MLF2, ZNF598, TSC22D4, FASTKD4, PRCC, PTGES2, NDOR1, GJD3, SSH3, C22orf23, RABL6, H2AX, ZMYND19, TFAP2A, SIX5, BRME1, CBX6,
NRARP, BCL2L12, NKX2-3, C16orf90, ZNF668, AGRN, MGAT4B, SLC5A6, POLR2A, MYPOP, TTLL12, CNOT3, RPTOR, ADRM1, TEDC2, NCDN, HCFC1, UPK2, DUS1L, NSUN2, RP11-561C5.4, GAPDH, PELP1, SLC6A9, DCAF15,
CAPN1, MYBBP1A, PLEKHN1, NLGN2, LRRC45, ZNF777, SNRPA, RGS9BP, DDX54, TMEM198, KLC2, RNF126, RAD54L, POLD1, UBE2S, ZCCHC3, DHX37, PPAN-P2RY11, RFX1, RP11-216L13.17, RP5-878I13.2, ANTKMT, TARBP2, RAB35, BORCS8-MEF2B,
RNF223, SOX15, CTPS1, BRAT1, ZNF784, DDA1, DOHH, CHTF18, TRAP1, RNF44, SART1, CTB-60B18.23, NACC1, HMGA1P5, MMP17, MCIDAS, H1-10, NOC4L, ANAPC2, KEAP1, PRRC2A, FBXL6, BYSL, NELFB, LMTK3,
FASTK, GPS1, ABCD1, SNRNP200, NPLOC4, CICP8, CARM1, ASPHD1, ISOC2, MRPL12, PRR12, ERI3, CANT1, HNRNPUL2-BSCL2, OBSL1, TOR4A, WDR4, IPO4, MAZ, CLPTM1, FADD, SSR4P1, AMN, FAM131C, MEN1,
PICK1, CACTIN, CITED4, SCRIB, PUS1, PAQR4, AC003002.6, FZR1, RANGAP1, REEP4, NHSL3, RHBDL1, NOP2, ALPP, MED25, ZNF488, DNAJC11, FAAP100, RNF40, PPP1R14B, ESRRA, C12orf57, REXO4, PES1, TK1,
PFDN6, RP1-144C9.2, RTKN, SETD1A, GMEB2, CDK11B, KIFC1, E4F1, KRT8, NMT1, INCENP, YKT6, CTU2, DAGLA, PRR22, CORO1B, TRIM28, KRT13, PPP1R16A, KRT18, KAZALD1, RNF123, ANO8, BAG6, REEP6,
PACSIN1, RCC1, TRAIP, CUL3, CSNK1G2, ABHD16B, CDC42EP1, HROB, POLRMT, PXN, RP11-989E6.13, SMPD4, KCTD17, DROSHA, ADCK5, CBX8, PYCR3, XAB2, AGAP1, PIEZO1, CCDC137, TRIM29, UFSP1, JPH2, MAL
